# ETV2 (ETS variant transcription factor 2)

Organism: Homo sapiens
Source: ChEA3 tissue library, fibroblast
Content: genes co-expressed with the factor in samples of this tissue

Co-expressed genes (300):
TERF1P2, MTATP6P17, RP13-254B10.1, RPS15AP32, RP11-616K22.1, RP11-553K23.2, RP11-90E9.1, CTB-52I2.3, RP5-1042K10.12, RP11-420K14.6, BRI3BPP1, FTLP14, RP11-38O23.3, OR2T3, RP11-453E17.4, CYCSP12, RP11-374M1.7, ATP1B1P1, RP11-232A1.2, CTD-3105H18.4, PGGT1B, AGGF1P1, CFHR2, RP11-555K2.2, MTCO1P51,
HELQ, TAF9P1, TAF9P2, ABC8-43014700C16.1, CPNE5, RP1-196A12.1, RIN2, RP11-290D2.5, IGKV1OR10-1, WASHC3, IL17C, RP11-702L6.1, NIFKP9, AGGF1P2, DEFA7P, FAM204BP, ZNF322P1, NDUFB4P8, MTND2P21, IQCK, ZNF547, RP11-254A17.1, CTC-412M14.5, RFTN1P1, AC074338.4,
NAA20, MOCS2, OR7E24, RP11-525G12.1, RPSAP57, CNNM1, RP11-1396O13.1, HMGB1P24, TRIM5, BABAM2, PSAPL1, NDUFA11, AC108868.3, ERGIC2, RPL15P20, GLDN, GYPA, PMS2P4, RP11-369K16.1, RP11-252I14.2, AC093850.1, DCUN1D1, RP11-382N13.4, CARD19, RP11-318G8.2,
OXGR1, ELOCP29, RPL12P34, BSCL2, RPL21P136, RP1-263J7.2, PHB1P16, HSD17B11, EEF1A1P34, DPCD, ADAM20, R3HCC1, RP11-629O1.4, TLK1, MED13P1, BACC1, EIF4EBP3, RP11-57G10.1, RPL15, USE1, ADRB3, RP11-467N20.6, DIPK2A, XTBD1P3, PSMA1,
MEAF6, IAH1, RPP21, SP140L, RP11-173G21.1, DPYSL2, CTD-3105H18.14, SYPL1, CDC42P3, ZNF410, TMEM52B, TMEM14C, PYM1, AC005251.3, FTH1P11, ZNF624, PPIAP21, AC007064.22, PKP4P1, MRPL36, TMEM35B, RP11-195C7.3, PPP3CA, RAP2B, RP11-810O3.2,
RP11-689J19.1, RPL5P3, LDHAP1, CDK15, SMIM26, SF3B5, RP11-464I4.1, TRIAP1, AGAP4, KCNC2, HIKESHI, RBM22P12, C1orf56, NPM1P42, ATP5PB, CTC-457E21.5, UBL7, AF146191.6, MLLT10P2, FTLP17, MTLN, SS18L2, GTF2IP23, HSPD1P14, MMP20,
TRPT1, RP11-557J10.3, RP5-1107A17.2, RP1-278E11.3, UFSP2, SLC66A1LP, BMP2KL, ROMO1, MYL3, CPLX4, MT1DP, AC104843.3, TCEAL1, RP11-114H7.1, SEC22B, CHMP6, WDR83OS, RP11-407P2.1, RP5-988G15.1, RP11-621K7.1, RP11-535I24.2, RPL18P13, LAMTOR2, RP11-1046B16.1, FAM216A,
CTTN, PCGF1, OST4, RPSAP54, PCID2, LYSET, CTD-2158P22.1, RPL7P44, RPL5P4, S100A10, CIROZ, BDH2, RPSAP5, IFT46, BLVRB, RP11-89B16.2, CELA3B, MTND2P5, ACYP1, MGST3, ITIH1, RWDD2A, EEF1A1P36, RP11-115A15.2, NDUFB8,
SEPHS1P1, RPLP2P1, SCO2, RBM44, NDUFV2P1, UFC1, ZNF101P2, COX7A2P2, RP11-63K6.5, NDUFA13, RPS8P10, GGT6, SLC5A4, RP11-100N21.1, CIAO2B, CTA-351J1.1, RP11-85G20.1, SMIM1, RP11-95P9.1, AKIRIN1P1, SKP1, ZNF366, RP11-983G14.3, TMEM258, S100A3,
GYPB, NOP10, CCDC12, CR848007.5, NBDY, RP11-705C15.2, GSDME, CR769776.3, RP5-1132H15.3, CEP15, BPIFA3, VDAC1P1, TMEM126A, EEF1A1P2, SHOC1, SLC50A1, ATP5ME, CH17-64J14.4, GLTPP1, VAMP5, TSPYL1, DMBT1L1, RTL8A, AC019084.7, RPL7P54,
PFDN5, EI24P1, S100A11, CHEK2, CTA-963H5.5, JAK3, RBIS, OR7E154P, NDUFC1, ADH5P4, TMEM219, CYCSP32, UBE2D4, DUXA, RP4-641G12.3, CPSF4L, B9D2, SIVA1, NAAA, RP4-590F24.1, CTD-2370N5.3, RPS20P10, DAD1, MRPL43, RP11-15B24.3,
RP11-255M6.1, TOMM6, RP11-572P18.1, RPL23AP74, ATP5MC1, RPL12P14, HMGN2P39, RPL7P8, TULP3P1, ZC2HC1A, MRPL55, RP11-778D9.4, RP11-510I6.2, RP11-474C8.5, LYRM4, CALHM1, DEPDC4, EEF1AKMT1, ELL3, HSPE1P1, RP4-718P11.1, FTH1P23, RPL7P15, NDUFB3, VCF1
